SCIN (Homo sapiens): relations recorded in curated interaction databases

SCIN interacts with ACTA1 (BioGRID) [PMID 12438125]; ACTA2 (BioGRID) [PMID 33961781]; ACTB (BioGRID) [PMID 33961781, 34079125, 35271311]; ACTBL2 (BioGRID) [PMID 33961781]; ACTC1 (BioGRID/HPRD) [PMID 12438125, 33961781]; ACTG1 (BioGRID/HPRD) [PMID 1331119, 35271311]; ACTR1B (IntAct/BioGRID) [PMID 26186194, 28514442, 33961781]; ATF2 (BIND) [PMID 15546613]; ATG9A (BioGRID) [PMID 34369648]; BAG3 (BioGRID) [PMID 23824909]; BCL7A (IntAct/BioGRID) [PMID 28514442, 33961781]; BCL7C (IntAct/BioGRID) [PMID 28514442]; BTD (BioGRID) [PMID 35831314]; CANX (IntAct/BioGRID) [PMID 29568061]; CCDC8 (BioGRID) [PMID 24711643]; CDC42 (BioGRID) [PMID 31871319]; CKAP5 (BioGRID) [PMID 35831314]; DAPK1 (IntAct/BioGRID) [PMID 32707033]; DPYSL2 (BioGRID) [PMID 35831314]; E2F1 (BIND) [PMID 11799067]; E2F4 (BIND) [PMID 11799067, 15525513, 15782160]; ESR2 (BioGRID) [PMID 29509190]; FBXO30 (BioGRID) [PMID 33961781]; FHIP1B (IntAct) [PMID 34882091]; FKBP4 (BioGRID) [PMID 35831314].
SCIN interacts with FLI1 (BIND) [PMID 15735734]; FZR1 (BioGRID) [PMID 33306668]; G6PD (BioGRID) [PMID 35831314]; GARS1 (BioGRID) [PMID 35831314]; GCM1 (BIND) [PMID 15864327]; GPAM (BioGRID) [PMID 33961781]; GRB2 (IntAct) [PMID 12577067]; GRXCR1 (BioGRID) [PMID 33961781]; HASPIN (IntAct/BioGRID) [PMID 32707033]; INPP4B (BioGRID) [PMID 35831314]; JUN (BIND) [PMID 15546613]; KIF20A (BioGRID) [PMID 31586073]; KMT2A (BIND) [PMID 15960974]; LSP1 (IntAct/BioGRID) [PMID 28514442]; MAP3K3 (IntAct) [PMID 14743216]; MEX3A (BioGRID) [PMID 35490173]; MSH2 (BioGRID) [PMID 35831314]; NAA40 (BioGRID) [PMID 33916271]; NEK4 (IntAct/BioGRID) [PMID 25798074]; NPEPL1 (BioGRID) [PMID 35831314]; OBSL1 (BioGRID) [PMID 24711643]; OCIAD2 (IntAct/BioGRID) [PMID 30021884]; PFN1 (BioGRID) [PMID 34079125]; PLEKHA4 (BioGRID) [PMID 31091453]; POLR2A (BIND) [PMID 15899964].
SCIN interacts with POTEF (BioGRID) [PMID 33961781]; POTEI (BioGRID) [PMID 33961781]; RAB7A (BioGRID) [PMID 34432599]; RBL2 (BIND) [PMID 15525513]; RIPK3 (IntAct) [PMID 14743216]; SIM2 (BIND) [PMID 11782478]; SLC30A5 (BioGRID) [PMID 35271311]; SSH1 (IntAct/BioGRID) [PMID 27880917]; SUZ12 (BIND) [PMID 15225548]; TAF1 (BIND) [PMID 15899964]; TARDBP (BioGRID) [PMID 35831314]; TMOD1 (IntAct/BioGRID) [PMID 26186194, 28514442, 33961781]; TMOD2 (IntAct/BioGRID) [PMID 26186194, 28514442, 33961781]; TMOD3 (IntAct/BioGRID) [PMID 28514442, 33961781]; TRMT61A (BioGRID) [PMID 35831314]; TTC5 (BioGRID) [PMID 35831314]; TWF1 (IntAct/BioGRID) [PMID 32707033]; UBA1 (BioGRID) [PMID 35831314]; XPO1 (BioGRID) [PMID 35831314].